Disease: premature ovarian failure 10
Species: Homo sapiens
Database: GenCC gene-disease validity submissions
Identifier: MONDO:0044776

Genes (2):
- MCM8 (minichromosome maintenance 8 homologous recombination repair factor): moderate (autosomal recessive, Ambry Genetics); strong (autosomal recessive, Ambry Genetics); limited (autosomal dominant, Ambry Genetics); strong (autosomal recessive, Labcorp Genetics (formerly Invitae)) PMID:251316 PMID:251370; 1 more
- MCM9 (minichromosome maintenance 9 homologous recombination repair factor): definitive (autosomal recessive, Ambry Genetics); limited (autosomal dominant, Ambry Genetics)
